# GO0070059 intrinsic apoptotic signaling pathway in response to endoplasmic reticulum stress

Organism: Rattus norvegicus
Source: miEAA, miRWalk GO mature

microRNAs (3):
rno-miR-16-5p, rno-miR-15b-5p, rno-miR-1-3p
